Relations of Homo sapiens LMTK3 in curated interaction databases, through Pathway Commons

LMTK3 interacts with ABCE1 (IntAct/BioGRID) [PMID 35384245]; ABCF2 (IntAct/BioGRID) [PMID 35384245]; ACAT1 (IntAct/BioGRID) [PMID 35384245]; AHSA1 (IntAct/BioGRID) [PMID 35384245]; AKR1B1 (IntAct/BioGRID) [PMID 35384245]; ANP32B (IntAct/BioGRID) [PMID 35384245]; ANXA5 (IntAct/BioGRID) [PMID 35384245]; APRT (IntAct/BioGRID) [PMID 35384245]; ARF4 (IntAct/BioGRID) [PMID 35384245]; ARHGDIA (IntAct/BioGRID) [PMID 35384245]; BAZ1B (IntAct/BioGRID) [PMID 35384245]; C11orf98 (IntAct/BioGRID) [PMID 35384245]; CALM1 (BioGRID) [PMID 35384245]; CALM2 (IntAct/BioGRID) [PMID 35384245]; CALM3 (BioGRID) [PMID 35384245]; CALR (IntAct/BioGRID) [PMID 35384245]; CDC37 (IntAct/BioGRID) [PMID 35384245]; CENPV (IntAct/BioGRID) [PMID 35384245]; CKMT1A (IntAct/BioGRID) [PMID 35384245]; CKMT1B (IntAct/BioGRID) [PMID 35384245]; CLIC1 (IntAct/BioGRID) [PMID 35384245]; CUL4B (BioGRID) [PMID 30945288]; DDX27 (IntAct/BioGRID) [PMID 35384245]; DDX47 (IntAct/BioGRID) [PMID 35384245]; DDX54 (IntAct/BioGRID) [PMID 35384245].
LMTK3 interacts with DDX56 (IntAct/BioGRID) [PMID 35384245]; DIS3 (IntAct/BioGRID) [PMID 35384245]; EBNA1BP2 (IntAct/BioGRID) [PMID 35384245]; ECI1 (IntAct/BioGRID) [PMID 35384245]; EIF2S1 (IntAct/BioGRID) [PMID 35384245]; EIF2S2 (IntAct/BioGRID) [PMID 35384245]; EPS15 (IntAct/BioGRID) [PMID 35044719]; ESR1 (IntAct) [PMID 21602804]; ETF1 (IntAct/BioGRID) [PMID 35384245]; GLO1 (IntAct/BioGRID) [PMID 35384245]; GLRX3 (IntAct/BioGRID) [PMID 35384245]; GPI (IntAct/BioGRID) [PMID 35384245]; HMGB2 (IntAct/BioGRID) [PMID 35384245]; HNRNPH1 (BioGRID) [PMID 26760575]; HNRNPUL2 (IntAct/BioGRID) [PMID 35384245]; HPRT1 (IntAct/BioGRID) [PMID 35384245]; HSPA1A (BioGRID) [PMID 35384245]; HSPA1B (BioGRID) [PMID 35384245]; HSPA7 (BioGRID) [PMID 35384245]; HYOU1 (IntAct/BioGRID) [PMID 35384245]; IGF2R (IntAct/BioGRID) [PMID 35384245]; IMMT (IntAct/BioGRID) [PMID 35384245]; ITSN2 (IntAct/BioGRID) [PMID 35384245]; KARS1 (IntAct/BioGRID) [PMID 35384245]; KIF2A (IntAct/BioGRID) [PMID 35384245].
LMTK3 interacts with LTK (IntAct/BioGRID) [PMID 35384245]; MACROH2A1 (IntAct/BioGRID) [PMID 35384245]; MRPS6 (IntAct/BioGRID) [PMID 35384245]; MRPS9 (IntAct/BioGRID) [PMID 35384245]; NDUFA4 (IntAct/BioGRID) [PMID 35384245]; NEDD1 (IntAct/BioGRID) [PMID 35384245]; NSA2 (IntAct/BioGRID) [PMID 35384245]; NSUN2 (IntAct/BioGRID) [PMID 35384245]; NUP54 (IntAct/BioGRID) [PMID 35384245]; NUP93 (IntAct/BioGRID) [PMID 35384245]; OLA1 (IntAct/BioGRID) [PMID 35384245]; PARK7 (IntAct/BioGRID) [PMID 35384245]; PDIA4 (IntAct/BioGRID) [PMID 35384245]; PEBP1 (IntAct/BioGRID) [PMID 35384245]; PFKM (IntAct/BioGRID) [PMID 35384245]; PGD (IntAct/BioGRID) [PMID 35384245]; PHF6 (IntAct/BioGRID) [PMID 35384245]; PLS3 (IntAct/BioGRID) [PMID 35384245]; PNP (IntAct/BioGRID) [PMID 35384245]; PPA1 (IntAct/BioGRID) [PMID 35384245]; PPP1CA (IntAct/BioGRID) [PMID 19389623]; PPP1R7 (IntAct/BioGRID) [PMID 35384245]; PPP1R9A (IntAct/BioGRID) [PMID 35384245]; PPP1R9B (IntAct/BioGRID) [PMID 35384245]; PRKD3 (BioGRID) [PMID 35384245].
LMTK3 interacts with PSAT1 (IntAct/BioGRID) [PMID 35384245]; PTGES3 (IntAct/BioGRID) [PMID 35384245]; PWP1 (IntAct/BioGRID) [PMID 35384245]; PYCR2 (IntAct/BioGRID) [PMID 35384245]; RAB11FIP5 (IntAct/BioGRID) [PMID 35384245]; RAB1C (IntAct) [PMID 35384245]; RAB6A (IntAct/BioGRID) [PMID 35384245]; RACK1 (IntAct/BioGRID) [PMID 35384245]; RBM14 (IntAct/BioGRID) [PMID 35384245]; RHOT2 (IntAct/BioGRID) [PMID 35384245]; S100A8 (IntAct/BioGRID) [PMID 35384245]; SBDS (IntAct/BioGRID) [PMID 35384245]; SMARCA5 (IntAct/BioGRID) [PMID 35384245]; SMC2 (IntAct/BioGRID) [PMID 35384245]; SSRP1 (IntAct/BioGRID) [PMID 35384245]; SUMO2 (IntAct/BioGRID) [PMID 35384245]; TECR (IntAct/BioGRID) [PMID 35384245]; TIMM44 (IntAct/BioGRID) [PMID 35384245]; TMEM33 (IntAct/BioGRID) [PMID 35384245]; TNIP1 (IntAct/BioGRID) [PMID 35384245]; TOMM22 (IntAct/BioGRID) [PMID 35384245]; TRIP13 (IntAct/BioGRID) [PMID 35384245]; UBE2N (IntAct/BioGRID) [PMID 35384245]; UBE2V2 (IntAct/BioGRID) [PMID 35384245]; UCHL1 (IntAct/BioGRID) [PMID 35384245].
LMTK3 interacts with VRK3 (BioGRID) [PMID 28927264]; ZBTB16 (IntAct/BioGRID) [PMID 16169070]; ZNF326 (IntAct/BioGRID) [PMID 35384245].